Relations of Homo sapiens SPATS1 in curated interaction databases, through Pathway Commons

SPATS1 interacts with ATN1 (IntAct) [PMID 32814053]; CASP6 (IntAct) [PMID 32814053]; CFLAR (IntAct/BioGRID) [PMID 21988832]; CHAT (IntAct) [PMID 32814053]; CRYAA (IntAct) [PMID 32814053]; CTNNA3 (IntAct/BioGRID) [PMID 32296183]; EIF2S3 (IntAct) [PMID 32814053]; ERN1 (IntAct) [PMID 32814053]; FGFR3 (IntAct) [PMID 32814053]; FKBP1A (IntAct) [PMID 32814053]; GPHN (IntAct/BioGRID) [PMID 21988832]; GRIN2C (IntAct) [PMID 32814053]; GSN (IntAct) [PMID 32814053]; H2BC9 (IntAct/BioGRID) [PMID 30021884]; HMGN2 (IntAct/BioGRID) [PMID 30021884]; HSPA2 (IntAct) [PMID 32814053]; KCTD9 (IntAct/BioGRID) [PMID 32296183]; KLK6 (IntAct) [PMID 32814053]; LAMP2 (IntAct) [PMID 32814053]; MISP (IntAct/BioGRID) [PMID 32296183]; NDUFS5 (IntAct) [PMID 32814053]; OPTN (IntAct) [PMID 32814053]; PRPF40A (IntAct) [PMID 32814053]; RAN (IntAct) [PMID 32814053]; SARS1 (IntAct) [PMID 32814053].
SPATS1 interacts with SPG7 (IntAct/BioGRID) [PMID 21988832]; TOR1AIP1 (IntAct) [PMID 32814053]; TRIM55 (IntAct/BioGRID) [PMID 31391242]; TRIM63 (IntAct/BioGRID) [PMID 31391242]; UBQLN1 (IntAct) [PMID 32814053]; ZIC1 (IntAct/BioGRID) [PMID 32296183].